Organism: Homo sapiens
Source: Harmonizome dataset PFOCR Pathway Figure Associations 2024
Set type: pathway
Association: protein-pathway associations extracted from figures in published literature
Measurement: association by literature curation

Genes (8):
- CREB1 (cAMP responsive element binding protein 1)
- CTNNB1 (catenin beta 1)
- GLI2 (GLI family zinc finger 2)
- MAGT1 (magnesium transporter 1)
- MSC (musculin)
- NEB (nebulin)
- NFATC1 (nuclear factor of activated T cells 1)
- TRPM7 (transient receptor potential cation channel subfamily M member 7)

Set: PMC10742271__F4
Signaling pathway involved in the osteogenesis process due to Mg effect (Pathway Figure Optical Character Recognition, )
Study: PMC10742271
Link: https://pfocr.wikipathways.org/figures/PMC10742271__F4.html
